Organism: Bos taurus
Source: Gene Ontology annotations
Aspect: biological process
Evidence codes: IEA electronic annotation

Genes annotated directly (1):
- CRIP1 (cysteine rich protein 1): involved in, IEA

GO term: prostate gland stromal morphogenesis
The process in which the prostate gland stroma is generated and organized. The prostate gland stroma is made up of the mesenchymal or fibroblast cells of the prostate gland.
Identifier: GO:0060741
Parent terms: is a developmental process involved in reproduction; is a anatomical structure morphogenesis; part of prostate gland morphogenesis; part of connective tissue development
